Transcription factor: HOXA13 (homeobox A13)
Species: Homo sapiens
Database: ChEA3 tissue library, breast
Content: genes co-expressed with the factor in samples of this tissue

Co-expressed genes (300):
GPR156, OR51M1, RP4-633H17.2, RP11-388G3.1, MESTP2, POTEA, RP11-956A19.1, IGHV1-12, IGKV2-23, IGHV1OR16-3, MKNK2P1, B3GNT2P1, SPA17P1, OR3D1P, NCAPD2P1, RPS26P35, PABPC1P13, RP11-635O16.1, ENPP7P14, CFL1P2, RP11-466F5.4, OR51G1, HSPE1P19, RP11-56P9.5, RP11-324J13.1,
CTD-2553L13.7, FAM90A21P, IGKV2D-23, TAAR9, RP1-281E18.1, RPS21P8, GU182357.6, FAM90A7, AC009237.5, IGLV7-35, RP11-468N14.5, RP11-266I3.8, KRTAP2-5P, CTD-2302A16.2, REXO1L4P, CHEK2P5, MED28P5, RP11-502M1.1, RP11-399L7.3, PYDC2, RP5-945F2.1, RP11-170L3.5, RPP40P1, RPL7L1P12, RD3,
RP11-776A13.4, RPS5P7, CPLX3, TUBB4BP4, CXorf65, NPS, AC152010.1, HOXA11, SETD6P1, RPS27P12, OR4A5, YR211F11.2, GM2AP1, RP11-32P22.1, OR9S24P, MAP1LC3P, EFCAB8, RP4-591B8.3, RP11-113C12.2, RNF5P1, RP11-293G6__B.8, AL590762.11, RP11-365H23.1, RP11-210H10__A.1, CCNYL3,
RP11-72M10.7, GFRA2, RP11-1053O12.1, BOD1L2, OR5M5P, PABPC1P12, PCDH8P1, KIR2DS5, IGKV1D-22, RP11-1217F2.19, RP11-96J19.1, CCDC102A, CDH22, RP11-1007J8.1, CTSLP1, IL2RG, HMGB3P14, SMARCE1P4, TMEM100, RP11-15E1.6, IGKV1-22, KB-288A10.17, RP11-216P16.7, RP11-707M1.7, GLULP3,
OR12D3, CTD-2272G21.2, RP11-472G23.3, KRTAP13-4, EFHB, RP11-1217F2.22, RPL36AP35, RP11-738O11.13, RP1-241P17.7, AC006987.5, CYP46A4P, CCDC28A-AS1, AC007312.3, SEMA6D, SFTPC, TFPT, MEMO1P4, DRD5P2, OSBPL9P1, HMGN2P39, AP000351.3, BNIP3P36, RP11-754I20.1, RP11-361A21.3, RP11-107C10.1,
EGLN3P1, CELA2B, RP11-94P14.1, RP11-496I2.4, KCNT1, OR8U3, DEFB113, RPA2P3, OR5AM1P, IMPDH1P6, ZNF45, AC004754.3, RPSAP10, METTL15P3, ARL2BPP6, NKX6-2, TEX36, AC004987.9, MTCO3P10, RP11-1109M24.12, PDLIM1P2, RP11-158D2.1, GPRASP3P1, YBX2P1, AC090774.2,
RP11-735A19.3, RP4-777G9.1, RP4-785G19.2, SLC25A6, RP5-1050K3.3, MTND5P6, EIF2S2P2, SLC10A6, OR4K6P, CNN2P3, RP11-197O8.1, RP11-30P6.1, RPL35AP21, EGLN2, AKAP8P1, SPTLC1P4, TRAPPC2B, FUT7, PDLIM1P3, RP11-511I11.2, MTND4LP7, RP11-468N14.1, KRT18P64, RP11-626K17.5, LRIT1,
MARCHF3, RP11-152F13.10, AC128677.3, RP11-81A1.8, CFAP77, MTND4P4, BRD7P4, HS3ST5, RP11-44F14.4, RP11-392A14.9, CNN2P2, RP11-493E3.1, UBL4B, XTBD1P1, RP11-1217F2.21, RP11-5P18.10, TYRO3P, TRGVB, COLEC11, SYN1, RP11-79C23.1, KIR2DS1, RP11-310H4.6, LHCGR, RPS4XP12,
AC002366.3, OR7E62P, NPIPB1P, AL590763.16, SH2B1, AC002429.5, RP11-157L3.11, RPL7L1P9, OSTCP5, AC006987.6, RP11-466F5.3, SMARCE1P3, CASQ1, DTX2P1, IFNA21, CDX4, LINC00328-2P, BORCS8P1, PCARE, AC004022.8, AP1S2P1, RP11-989E6.11, PABPC1P8, OR2T11, WDR75,
NR4A3, ESRRA, SYT7, TRMT112P3, SPMIP7, MTCYBP29, PIK3C2B, RP11-501C14.9, FOXO4, RP11-479A21.1, FAM90A10, RP11-548K12.10, TSPYL6, AC125634.1, MT1HL1, RAP1GAP, ALOX12P2, MTATP6P19, RP11-644F5.12, RP11-29O6.2, RP11-568G11.4, KLF2P2, FAM151B, KARS1P2, ADAM21P1,
ZP3RP, CFL1P3, OR7E122P, IGLVIVOR22-1, TBX21, TRPV3, MTCYBP32, RP11-548K12.3, NUDT1, OFD1P17, RPL10AP5, FOLH1B, TYW1, RP11-192C21.3, SLC23A2, WBP11P1, SBDS, RP11-707O23.5, RPL21P108, GOLGA2P3Y, RP11-272P10.3, KNOP1P5, GRIA3, NDUFS5P2, KLHL26,
RP11-366M4.14, AL121578.7, VN1R17P, RP11-582E3.4, RP5-1173I20.1, BAZ2A, FUT8, CEACAM22P, CYP2T3P, RGSL1, MRPL22, PGAP4, GXYLT1P3, AF186192.5, RP13-36G14.3, RP11-822E23.6, GALNTL6, OR5AP1P, CR848007.5, OR51C1, RP11-287F9.1, OR4E2, RP11-6C10.1, AC073869.2, RP3-509I19.6
